Organism: Mus musculus
Source: MSigDB 2026.2.Mm, Mammalian Phenotype Ontology

Members (7):
- Cfap53 (cilia and flagella associated protein 53)
- Chtop (chromatin target of PRMT1)
- H13 (histocompatibility 13)
- Hhip (Hedgehog-interacting protein)
- Morc2a (microrchidia 2A)
- Rpgrip1l (Rpgrip1-like)
- Slc25a20 (solute carrier family 25 (mitochondrial carnitine/acylcarnitine translocase), member 20)

Gene set: MP_ABNORMAL_PANCREAS_TOPOLOGY
abnormal postion of the organ that secretes pancreatic juice into the duodenum and secretes glucagon and insulin into the bloodstream
Exact source: MP:0013861
